# abnormal retinal cone cell morphology

Organism: Mus musculus (genes given as human orthologs)
Source: Harmonizome dataset MPO Gene-Phenotype Associations
Set type: phenotype
Association: gene-phenotype associations from phenotyping studies of knockout mice
Measurement: association by various assays depending on phenotype

any structural anomaly of one of the photoreceptor cell types in the retina, in which the photopigment is in invaginations of the cell membrane of the outer segment; cones are less sensitive to light than rods, but they provide vision with higher spatial and temporal acuity, and the combination of signals from cones with different pigments allows color vision (Mammalian Phenotype Ontology, MP_0001006)

Genes (38):
- AIPL1 (AIP like 1 HSP90 co-chaperone)
- ATOH7 (atonal bHLH transcription factor 7)
- C1QTNF5 (C1q and TNF related 5)
- CABP4 (calcium binding protein 4)
- CACNA1F (calcium voltage-gated channel subunit alpha1 F)
- CCDC66 (coiled-coil domain containing 66)
- CEP290 (centrosomal protein 290)
- CNGA3 (cyclic nucleotide gated channel subunit alpha 3)
- CNGB3 (cyclic nucleotide gated channel subunit beta 3)
- EGFLAM (EGF like, fibronectin type III and laminin G domains)
- ELOVL4 (ELOVL fatty acid elongase 4)
- GJA10 (gap junction protein alpha 10)
- GNAT2 (G protein subunit alpha transducin 2)
- GUCA1A (guanylate cyclase activator 1A)
- GUCY2D (guanylate cyclase 2D, retinal)
- LPCAT1 (lysophosphatidylcholine acyltransferase 1)
- LRAT (lecithin retinol acyltransferase)
- MITF (melanocyte inducing transcription factor)
- NEUROD1 (neuronal differentiation 1)
- NR2E3 (nuclear receptor subfamily 2 group E member 3)
- NRL (neural retina leucine zipper)
- NXNL1 (nucleoredoxin like 1)
- NXNL2 (nucleoredoxin like 2)
- OTX2 (orthodenticle homeobox 2)
- PDE6B (phosphodiesterase 6B)
- PDE6C (phosphodiesterase 6C)
- PEX1 (peroxisomal biogenesis factor 1)
- PROM1 (prominin 1)
- PRPH2 (peripherin 2)
- RHO (rhodopsin)
- RP1 (RP1 axonemal microtubule associated)
- RPE65 (retinoid isomerohydrolase RPE65)
- RPGR (retinitis pigmentosa GTPase regulator)
- RS1 (retinoschisin 1)
- SEMA4A (semaphorin 4A)
- STRA6 (signaling receptor and transporter of retinol STRA6)
- THRB (thyroid hormone receptor beta)
- USH2A (usherin)

Link: http://www.informatics.jax.org/searches/Phat.cgi?id=MP:0001006
